Epothilone B
Homo sapiens, Harmonizome dataset DrugBank Drug Targets

Link: http://www.drugbank.ca/drugs/DB03010
Set type: drug
Association: protein-drug associations by manual literature curation
Measurement: association by literature curation

Genes (10):
- TUBA1A (tubulin alpha 1a)
- TUBA1B (tubulin alpha 1b)
- TUBA1C (tubulin alpha 1c)
- TUBA3C (tubulin alpha 3c)
- TUBA4A (tubulin alpha 4a)
- TUBA8 (tubulin alpha 8)
- TUBB (tubulin beta class I)
- TUBB1 (tubulin beta 1 class VI)
- TUBB3 (tubulin beta 3 class III)
- TUBB4B (tubulin beta 4B class IVb)
